# PMC7454314-supplementary File S2 (Degs) bbaa173.xlsx-Up Regulated-DRA

Organism: Homo sapiens
Source: Enrichr library Rummagene signatures
Set type: gene sets mined from supplementary tables of open-access papers
Resource: https://rummagene.com/

Labelled up (169):
FOXJ3, RBMS1, CYP1A1, CDC14A, CYP26B1, CLK4, HBA1, SLC44A4, HNF4G, AP1S3, LMAN1, F11, FAF1, RAB30, CLEC2D, ANP32A, REPIN1, MAP3K13, CNOT1, EPS8L2, BRAF, COL6A1, DNMBP, VPS35, RAD23B,
KLRC4, TRIM31, KLRC2, MCM3AP, AGPAT3, FBXO38, MMP9, MARF1, GATA4, ESPL1, MYH11, SLC39A14, DDX42, SLC19A1, EPB41L2, ZNF672, SEC16B, F2RL1, OGDH, TPP1, NDRG2, AZIN1, CYTH3, THSD4, SEMA6A,
PTBP1, RAB6C, GPRIN3, C1S, SKIC3, ACTR2, RGS5, ZFP36L2, ZCCHC7, SLC19A3, ITLN2, DLG1, ELAPOR1, SRPRA, TUT7, ZNF652, PTPRD, NGEF, COG3, WAC, SP1, RXRB, CTNNA1, ITLN1, VAV3,
RAB6A, DGAT2, DAAM1, AP2A1, JMJD1C, SRSF5, HSP90AB3P, ERBB2, GSTT1, COQ8A, FOXP1, DHX9, CEL, RBM14, MAF, RAB5C, APOB, GNA13, MYL12A, HSP90AB1, PTGER4, IWS1, TLE4, H2BC11, PDPR,
COPA, ITPRID2, STX16, CTDSPL2, KIF22, ZNF655, SLC9A3, ZER1, MDN1, POLDIP3, GGA2, SCAF11, CD74, NPC1L1, RBM14-RBM4, PIP4K2A, MCL1, WDR1, YME1L1, NMRK1, SEC61A1, TRAF4, EPHX1, MYL12B, EXOC4,
USP33, MTMR1, RIT1, DAPK3, PIP5K1A, TRIM3, ACE, SETD5, HBA2, TMEM259, YWHAE, CERS6, ARHGAP27, SLC2A13, PIK3C2A, CCDC91, KLRC1, ARID1A, TRIB1, POLH, ANP32E, BSG, RAB6D, FCER1A, LARP4B,
BCL2L1, CLINT1, CXCL13, EWSR1, ABCD3, NUMA1, SCD, ERBB3, STEAP3, MFN2, ANP32CP, SLC7A8, BMPR2, GSN, GGNBP2, TOX4, NFS1, INSR, ESYT2

Study: PMC7454314
